# syndromic X-linked intellectual developmental disorder Bain type

Organism: Danio rerio
Source: Alliance of Genome Resources disease annotations
Evidence codes: IEA electronic annotation

A syndromic X-linked syndromic intellectual disability characterized by delayed psychomotor development, impaired intellectual development with behavioral abnormalities, and musculoskeletal and growth abnormalities that has material basis in heterozygous mutation in the HNRNPH2 gene on chromosome Xq22.1.

Associated genes (2):
- hnrnph1 (heterogeneous nuclear ribonucleoprotein H1): implicated via orthology, IEA based on HNRNPH2 (Hsa), Hnrnph2 (Mmu)
- hnrnph1l (heterogeneous nuclear ribonucleoprotein H1, like): implicated via orthology, IEA based on HNRNPH2 (Hsa), Hnrnph2 (Mmu)

Identifier: DOID:0070538
Synonyms: Bain type of X-linked syndromic mental retardation; HNRNPH2-related neurodevelopmental disorder; HNRNPH2-RNDD; INTELLECTUAL DISABILITY, X-LINKED, SYNDROMIC, BAIN TYPE; Mental Retardation, X-linked, Syndrome, Bain Type; MRXSB
Parent terms: is a syndromic X-linked intellectual disability
